Relations of Homo sapiens PIM1 in curated interaction databases, through Pathway Commons

PIM1 interacts with A2ML1 (IntAct/BioGRID) [PMID 32707033]; ABCB1 (BioGRID) [PMID 20460432]; ABCG2 (IntAct) [PMID 18056989]; AMY1A (BioGRID) [PMID 33961781]; AMY1B (BioGRID) [PMID 33961781]; AMY1C (BioGRID) [PMID 33961781]; APOD (IntAct/BioGRID) [PMID 32707033]; APP (BioGRID) [PMID 21832049]; BAD (BioGRID/HPRD) [PMID 16403219, 28620180]; BANP (IntAct/BioGRID) [PMID 25416956]; BEND7 (IntAct/BioGRID) [PMID 25416956]; BIRC3 (BioGRID) [PMID 30948266]; BMX (IntAct) [PMID 16186805]; CBX1 (BioGRID/HPRD) [PMID 12111331]; CBX3 (BioGRID/HPRD) [PMID 10664448]; CDC20 (BioGRID) [PMID 20663873]; CDC25A (BioGRID/HPRD) [PMID 10373478]; CDC34 (BioGRID) [PMID 20663873]; CDKN1A (BioGRID/HPRD) [PMID 12431783]; CDKN1B (IntAct) [PMID 18593906]; CTSV (IntAct/BioGRID) [PMID 32707033]; DAPK1 (IntAct/BioGRID) [PMID 29513927]; DCAF15 (BioGRID) [PMID 31452512]; DCAF4 (IntAct/BioGRID) [PMID 26186194, 28514442, 33961781]; DCP1A (IntAct/BioGRID) [PMID 26186194, 28514442, 33961781].
PIM1 interacts with DCP1B (IntAct/BioGRID) [PMID 26186194, 28514442, 33961781]; DDX39A (BioGRID) [PMID 32393512]; DDX6 (IntAct/BioGRID) [PMID 26186194, 28514442, 33961781]; EDC3 (IntAct/BioGRID) [PMID 26186194, 28514442, 32707033, 33961781]; EGFR (IntAct/BioGRID) [PMID 24658140, 25402006, 31980649]; ELAVL1 (BioGRID) [PMID 19322201]; ENO2 (IntAct/BioGRID) [PMID 32707033]; EPHA3 (HPRD) [PMID 16186805]; FBXO7 (BioGRID) [PMID 27503909]; FH (IntAct/BioGRID) [PMID 25416956]; FOXO3 (IntAct) [PMID 18593906]; FOXP3 (IntAct) [PMID 25096571]; FXR2 (IntAct/BioGRID) [PMID 25416956]; FZR1 (BioGRID) [PMID 20663873]; H3-3A (BioGRID) [PMID 28620180]; H3-3B (BioGRID) [PMID 28620180]; H3-4 (HPRD) [PMID 17643117]; H3C13 (BioGRID) [PMID 17643117]; H3C14 (BioGRID) [PMID 17643117]; H3C15 (BioGRID) [PMID 17643117]; HEXIM2 (IntAct/BioGRID) [PMID 25416956]; HSP90AA1 (BioGRID/HPRD) [PMID 11237709, 15798097]; HSP90AB1 (IntAct) [PMID 22939624]; HSPA4 (BioGRID) [PMID 15798097]; MARK3 (IntAct/BioGRID) [PMID 15319445, 26186194, 28514442, 32707033, 33961781].
PIM1 interacts with MAX (BioGRID) [PMID 17643117]; MDM2 (IntAct/BioGRID) [PMID 18467333, 19166854]; MYC (BioGRID) [PMID 17643117, 28620180]; NCCRP1 (IntAct/BioGRID) [PMID 32707033]; NFATC1 (BioGRID/HPRD) [PMID 11823475]; NHLH1 (IntAct/BioGRID) [PMID 25416956]; NUMA1 (BioGRID/HPRD) [PMID 12111331]; PIAS1 (BioGRID) [PMID 28620180]; PIAS3 (BioGRID) [PMID 28620180]; PIN1 (BioGRID) [PMID 17297438]; PPP2CA (BioGRID) [PMID 17297438]; PPP2R5B (BioGRID) [PMID 17297438]; PRKACA (IntAct) [PMID 30017192]; PRKCA (IntAct) [PMID 30017192]; PTDSS1 (IntAct/BioGRID) [PMID 32707033]; PTPRO (HPRD) [PMID 11368509]; RPS19 (IntAct) [PMID 16266891]; SENP1 (BioGRID) [PMID 28620180]; SERPINB3 (IntAct/BioGRID) [PMID 32707033]; SHMT1 (IntAct/BioGRID/HPRD) [PMID 16169070]; SKP2 (BioGRID) [PMID 20663873]; SLC4A7 (BioGRID) [PMID 33961781]; SND1 (BioGRID/HPRD) [PMID 9809063]; SNX6 (BioGRID/HPRD) [PMID 11279102, 11591366]; STAT3 (IntAct) [PMID 16186805].
PIM1 interacts with TARBP1 (IntAct/BioGRID) [PMID 32707033]; TFPT (IntAct/BioGRID) [PMID 25416956]; UBE2I (BioGRID) [PMID 28620180]; USP28 (BioGRID) [PMID 35326457]; UTRN (IntAct/BioGRID) [PMID 32707033]; YTHDC1 (BioGRID) [PMID 34048709]; ZBTB1 (IntAct/BioGRID) [PMID 25416956]; ZG16B (BioGRID) [PMID 33961781].